Disease: Nephrosis
Species: Homo sapiens
Database: Comparative Toxicogenomics Database
Identifier: MESH:D009401

Marker or mechanism genes (16):
- F2 (coagulation factor II, thrombin): PMID 18541230
- NPHS2 (NPHS2 stomatin family member, podocin): PMID 15684566
- REN (renin): PMID 2046802, 6358456
- EDN1 (endothelin 1): PMID 7756592
- ITGB2 (integrin subunit beta 2): PMID 12845231
- DES (desmin): PMID 16418842
- VIM (vimentin): PMID 16418842
- NES (nestin): PMID 16418842
- EDNRB (endothelin receptor type B): PMID 7756592
- HPSE (heparanase): PMID 16899518
- ICAM1 (intercellular adhesion molecule 1): PMID 12845231
- ALB (albumin): PMID 3301049
- AGT (angiotensinogen): PMID 2046802
- CYP3A18: PMID 18725544
- DDIT3 (DNA damage inducible transcript 3): PMID 16400006
- CYP3A9: PMID 18725544

Therapeutic target genes (1):
- SOD1 (superoxide dismutase 1): PMID 2273594
